Organism: Drosophila melanogaster
Source: Gene Ontology annotations
Aspect: biological process
Evidence codes: IBA biological aspect of ancestor; IEA electronic annotation; TAS traceable author statement

Genes annotated directly (2):
- AsnRS: involved in, TAS PMID:26761199; IEA; IBA
- AsnRS-m: involved in, TAS PMID:26761199; IEA; IBA

GO term: asparaginyl-tRNA aminoacylation
The process of coupling asparagine to asparaginyl-tRNA, catalyzed by asparaginyl-tRNA synthetase. The asparaginyl-tRNA synthetase is a class-II synthetase. The activated amino acid is transferred to the 3'-OH group of an asparagine-accetping tRNA.
Identifier: GO:0006421
Parent terms: is a tRNA aminoacylation for protein translation
Child terms with annotated genes: mitochondrial asparaginyl-tRNA aminoacylation (1)
